Compound: DAIDZEIN
Species: Homo sapiens
Database: Probes & Drugs

Targets (44):
- ESR2 (estrogen receptor 2): inhibitor; biochemical pActivity 5.92
- LTA4H (leukotriene A4 hydrolase): biochemical pActivity 4.82
- TTR (transthyretin): biochemical pActivity 4.8
- CYP2C9 (cytochrome P450 family 2 subfamily C member 9): biochemical pActivity 5.2
- PKM (pyruvate kinase M1/2): biochemical pActivity 4.6
- NPC1 (NPC intracellular cholesterol transporter 1): biochemical pActivity 5.04
- ESRRG (estrogen related receptor gamma): agonist
- UGT1A1 (UDP glucuronosyltransferase family 1 member A1): cellular pActivity 5.14
- ESRRA (estrogen related receptor alpha): agonist
- CA12 (carbonic anhydrase 12): biochemical pActivity 7.25
- NFKB1 (nuclear factor kappa B subunit 1): biochemical pActivity 5.35
- CACNA1C (calcium voltage-gated channel subunit alpha1 C): cellular pActivity 4.92
- HPGD (15-hydroxyprostaglandin dehydrogenase): biochemical pActivity 4.55
- HSD17B10 (hydroxysteroid 17-beta dehydrogenase 10): biochemical pActivity 4.5
- SULT1A1 (sulfotransferase family 1A member 1): biochemical pActivity 6.54
- TRPC5 (transient receptor potential cation channel subfamily C member 5): activator
- CYP1A2 (cytochrome P450 family 1 subfamily A member 2): biochemical pActivity 4.8
- TP53 (tumor protein p53): biochemical pActivity 4.95
- AKR1B10 (aldo-keto reductase family 1 member B10): cellular pActivity 4.49
- LMNA (lamin A/C): biochemical pActivity 8.3
- ALDH1A1 (aldehyde dehydrogenase 1 family member A1): biochemical pActivity 4.45
- CYP2C19 (cytochrome P450 family 2 subfamily C member 19): biochemical pActivity 5.0
- FABZ: biochemical pActivity 4.52
- ALDH2 (aldehyde dehydrogenase 2 family member): biochemical pActivity 5.05
- CYP19A1 (cytochrome P450 family 19 subfamily A member 1): cellular pActivity 4.0
- PHKA2 (phosphorylase kinase regulatory subunit alpha 2): biochemical pActivity 4.9
- MAPT (microtubule associated protein tau): biochemical pActivity 4.78
- CYP2D6 (cytochrome P450 family 2 subfamily D member 6 (gene/pseudogene)): biochemical pActivity 4.8
- ESRRB (estrogen related receptor beta): agonist
- CA7 (carbonic anhydrase 7): biochemical pActivity 8.38
- THPO (thrombopoietin): biochemical pActivity 5.6
- HDAC6 (histone deacetylase 6): biochemical pActivity 6.04
- RAB9A (RAB9A, member RAS oncogene family): biochemical pActivity 5.0
- PMP22 (peripheral myelin protein 22): biochemical pActivity 4.32
- MAOB (monoamine oxidase B): biochemical pActivity 4.85
- BLM (BLM RecQ like helicase): biochemical pActivity 6.3
- SULT2A1 (sulfotransferase family 2A member 1): biochemical pActivity 4.47
- CYP3A4 (cytochrome P450 family 3 subfamily A member 4): biochemical pActivity 4.8
- CA4 (carbonic anhydrase 4): biochemical pActivity 6.14
- AKR1B1 (aldo-keto reductase family 1 member B): inhibitor
- ESR1 (estrogen receptor 1): inhibitor; biochemical pActivity 5.44
- SMN1 (survival of motor neuron 1, telomeric): biochemical pActivity 4.8
- KDM4E (lysine demethylase 4E): biochemical pActivity 4.53
- MAOA (monoamine oxidase A): biochemical pActivity 4.85
